microRNA set: GCGACCU
Species: Mus musculus
Database: miEAA, miRBase Seed family mature

microRNAs (1):
mmu-miR-6406
